PMC7645337 F7
Homo sapiens, Enrichr library PFOCR Pathways 2023

Study: PMC7645337
Set type: genes read from a pathway figure of a published paper
Resource: https://pfocr.wikipathways.org/

Genes (10):
- CTSA (cathepsin A)
- MMP9 (matrix metallopeptidase 9)
- HNF4A (hepatocyte nuclear factor 4 alpha)
- EPO (erythropoietin)
- HK2 (hexokinase 2)
- JUN (Jun proto-oncogene, AP-1 transcription factor subunit)
- MAK (male germ cell associated kinase)
- ARNT (aryl hydrocarbon receptor nuclear translocator)
- HIF1A (hypoxia inducible factor 1 subunit alpha)
- HMOX1 (heme oxygenase 1)
